Organism: Homo sapiens
Source: Human Phenotype Ontology gene annotations

Genes with this phenotype in their diseases (1):
- PLD4 (phospholipase D family member 4): Systemic Lupus Erythematosus 18 (OMIM:621369, 1/1)

Phenotype: Glomerular basement membrane duplication
Glomerular basement membrane duplication (GBM-DP) can be seen with Periodic acid-Schiff and silver stains. This appearance results from the presence of subendothelial deposits and the so-called mesangial interposition whereby mesangial cells, infiltrating mononuclear cells, or even portions of endothelial cells interpose themselves between the endothelium and basement membrane, with new, inner GBM-like material being laid down. This produces a double contour or tram-track appearance on light or electron microscopy. This finding often reflects splitting of the lamina densa and is associated with disease processes such as membranoproliferative glomerulonephritis, transplant glomerulopathy, and diabetic nephropathy.
Identifier: HP:0020109
Synonyms: Double contour of glomerular basement membrane; GBM duplication; GBM reduplication; Tram-track appearance of GBM
Parent terms: is a Abnormal glomerular basement membrane morphology
